Relations of Homo sapiens DNTTIP1 in MSigDB transcription factor motif sets, through Pathway Commons

DNTTIP1 has its expression controlled by ATF1; ATF2; ATF3; CREB1; E4F1; ELK1; FOXD3; GABPA; GABPB2; GTF3A; JUN; LEF1; PAX2.